Organism: Caenorhabditis elegans
Source: Alliance of Genome Resources disease annotations
Evidence codes: IEA electronic annotation

Associated genes (1):
- gss-1 (Glutathione synthetase): implicated via orthology, IEA based on GSS (Hsa)

Disease: congenital nonspherocytic hemolytic anemia 6
A congenital nonspherocytic hemolytic anemia a mild form of glutathione synthetase deficiency characterized by hemolytic anemia and deficiency in GSH that is limited to the red blood cells, with nucleated cells able to maintain normal or near normal expression levels that has material basis in homozygous or compound heterozygous mutation in GSS on chromosome 20q11.22.
Identifier: DOID:0112252
Synonyms: CNSHA6; glutathione synthetase deficiency of erythrocytes; glutathione synthetase deficiency without 5-oxoprolinuria; GSSDE; hemolytic anemia due to glutathione synthetase deficiency; hemolytic anemia due to glutathione synthetase deficiency of erythrocytes
Parent terms: is a autosomal recessive disease; is a glutathione synthetase deficiency; is a congenital nonspherocytic hemolytic anemia
